Organism: Homo sapiens
Source: Human Phenotype Ontology gene annotations

Genes with this phenotype in their diseases (20):
- MRAS (muscle RAS oncogene homolog): Noonan syndrome (ORPHA:648, frequent)
- SOS1 (SOS Ras/Rac guanine nucleotide exchange factor 1): Noonan syndrome (ORPHA:648, frequent)
- SPRED2 (sprouty related EVH1 domain containing 2): Noonan syndrome (ORPHA:648, frequent)
- SAMD9L (sterile alpha motif domain containing 9 like): Ataxia-pancytopenia syndrome (ORPHA:2585, occasional)
- PTPN11 (protein tyrosine phosphatase non-receptor type 11): Noonan syndrome (ORPHA:648, frequent)
- NRAS (NRAS proto-oncogene, GTPase): Noonan syndrome (ORPHA:648, frequent)
- CBL (Cbl proto-oncogene): Noonan syndrome (ORPHA:648, frequent)
- BRAF (B-Raf proto-oncogene, serine/threonine kinase): Noonan syndrome (ORPHA:648, frequent)
- RRAS2 (RAS related 2): Noonan syndrome (ORPHA:648, frequent)
- LZTR1 (leucine zipper like post translational regulator 1): Noonan syndrome (ORPHA:648, frequent)
- KRAS (KRas proto-oncogene, GTPase): Noonan syndrome (ORPHA:648, frequent)
- LYST (lysosomal trafficking regulator): Chédiak-Higashi syndrome (ORPHA:167, frequent)
- SOS2 (SOS Ras/Rho guanine nucleotide exchange factor 2): Noonan syndrome (ORPHA:648, frequent)
- RAF1 (Raf-1 proto-oncogene, serine/threonine kinase): Noonan syndrome (ORPHA:648, frequent)
- RIT1 (Ras like without CAAX 1): Noonan syndrome (ORPHA:648, frequent)
- RASA2 (RAS p21 protein activator 2): Noonan syndrome (ORPHA:648, frequent)
- RRAS (RAS related): Noonan syndrome (ORPHA:648, frequent)
- GATA1 (GATA binding protein 1): Beta-thalassemia-X-linked thrombocytopenia syndrome (ORPHA:231393, very frequent)
- GNAS (GNAS complex locus): Pseudohypoparathyroidism type 1A (ORPHA:79443, occasional)
- WAS (WASP actin nucleation promoting factor): Wiskott-Aldrich syndrome (ORPHA:906, occasional)

Further genes annotated to more specific terms (39):
- ABCG8 (ATP binding cassette subfamily G member 8)
- AP3B1 (adaptor related protein complex 3 subunit beta 1)
- BLOC1S3 (biogenesis of lysosomal organelles complex 1 subunit 3)
- BLOC1S5 (biogenesis of lysosomal organelles complex 1 subunit 5)
- CALR (calreticulin)
- CISD2 (CDGSH iron sulfur domain 2)
- DTNBP1 (dystrobrevin binding protein 1)
- EPHB2 (EPH receptor B2)
- FLI1 (Fli-1 proto-oncogene, ETS transcription factor)
- GFI1B (growth factor independent 1B transcriptional repressor)
- GP1BA (glycoprotein Ib platelet subunit alpha)
- GP1BB (glycoprotein Ib platelet subunit beta)
- GP6 (glycoprotein VI platelet)
- GP9 (glycoprotein IX platelet)
- GUCY1A1 (guanylate cyclase 1 soluble subunit alpha 1)
- HPS3 (HPS3 biogenesis of lysosomal organelles complex 2 subunit 1)
- HPS5 (HPS5 biogenesis of lysosomal organelles complex 2 subunit 2)
- HPS6 (HPS6 biogenesis of lysosomal organelles complex 2 subunit 3)
- IKZF5 (IKAROS family zinc finger 5)
- ITGA2B (integrin subunit alpha 2b)
- ITGB3 (integrin subunit beta 3)
- KCNJ1 (potassium inwardly rectifying channel subfamily J member 1)
- LCP2 (lymphocyte cytosolic protein 2)
- MGAT2 (alpha-1,6-mannosyl-glycoprotein 2-beta-N-acetylglucosaminyltransferase)
- MYH9 (myosin heavy chain 9)
- NBEAL2 (neurobeachin like 2)
- P2RY12 (purinergic receptor P2Y12)
- PLA2G4A (phospholipase A2 group IVA)
- PLAU (plasminogen activator, urokinase)
- RASGRP2 (RAS guanyl releasing protein 2)
- RUNX1 (RUNX family transcription factor 1)
- SH2B3 (SH2B adaptor protein 3)
- SLC35A1 (solute carrier family 35 member A1)
- TBXA2R (thromboxane A2 receptor)
- THPO (thrombopoietin)
- TPM4 (tropomyosin 4)
- VIPAS39 (VPS33B interacting protein, apical-basolateral polarity regulator, spe-39 homolog)
- VPS33B (VPS33B late endosome and lysosome associated)
- VWF (von Willebrand factor)

Phenotype: Abnormal platelet function
Any anomaly in the function of thrombocytes.
Identifier: HP:0011869
Parent terms: is a Abnormality of thrombocytes
Child terms with annotated genes: Abnormal platelet membrane protein expression (7); Abnormal platelet aggregation (39); Impaired clot retraction (2)
